kidney (part 3 of 5)
Rattus norvegicus, TISSUES (Jensen lab), experiments channel; confidence from 1 to 5

1: One of a pair of vertebrate organs situated in the body cavity near the spinal column that excrete waste products of metabolism, in humans are bean-shaped organs about 4 1/2 inches (11 1/2 centimeters) long lying behind the peritoneum in a mass of fatty tissue, and consist chiefly of nephrons by which urine is secreted, collected, and discharged into a main cavity whence it is conveyed by the ureter to the bladder. 2: Any of various excretory organs of invertebrate animals.

Identifier: BTO:0000671
Parent terms: is a excretory gland; is a viscus; part of urinary tract; part of urinary system
Aspect: BrendaTissueOBO

Genes annotated directly: confidence 1, BodyMap; MIT, continued:
Slc35a5, Rbm17, Wars2, Mitf, Dnttip1, Eif4g1, Eml4, Wrnip1, Ttc1, Wars1, Tmem51, Zfp800, Taf1d, Sgsm2, Fpgs, Zc3h13, Ogfrl1, Atg4b, Tmprss13, Lrrcc1, Glis3, Heg1, Zfp597, Myo1b, Med12,
Mterf1, Armc5, Stim2, Cdan1, Bspry, Vma12, Ikbip, Phyhipl, Mta2, Sbf2, Ostm1, Zfp317, Herc2, Nudt21, Pin4, Utp25, Ptcd1, Ankrd40, Tbc1d9, Dcdc2a, Ccdc174, Fam76b, Bcar3, Sema6a, Emp1,
Tbpl1, Camsap2, Egfr, Ap1m1, Colec12, Tsfm, Nipa1, Tmem143, Fam149b1, Dxo, Bfar, Atic, Arih1, Ccdc43, Mppe1, Dennd10, Pofut4, Gmppb, Dram1, Egfl8, Trip11, Nek8, Chtf8, Dnajc21, Rad51d,
Mplkip, Ddx10, Dhx38, Hoxb6, Tm9sf1, Nudcd1, Dis3, Coasy, Pphln1, Trub2, Ermard, Hnrnpm, Ttc19, Tor1aip2-2, Gcc2, Smtnl2, Ctnnbl1, Vps36, Rhobtb2, Foxc1, Slc52a3, Rreb1, Rwdd1, Myef2, Tent5c,
Frmd8, Sympk, Nfrkb, RT1-N3, Lrrk1, Sertad1, C16h19orf44, Zswim4, Akap17a, Atg2b, Rab3gap2, Mdp1, Tnk1, Creld2, Zdhhc9, Tor1a, Samd4a, Ptcd2, Tcerg1, Ipo13, Wdr11, Zc3h8, LOC102555217, Abcc5, Elf2,
Ubd, Homer3, Dnajc17, Coa4, Tm7sf3, Zfp687, Mief2, Abcf1, Dnajc25, Tmem87a, Clip1, Diras3, Sh3rf1, Optn, Pick1, Anapc2, Ahctf1, Mtif2, Usp10, Farsb, Ccdc71, Scyl1, Eef1akmt2, Bag3, Rbks,
Tmem147, Gin1, Pdha1l1, Tril, Ttc5, Larp1b, Trappc2l, Txndc5, Gemin6, Mon2, Tbcd, Csnk2a2, Dbndd2, Slc51a, Neto2, Dennd5b, Ppp4r2, Aven, Nfx1, Cbr4, Pigx, Ndufaf1, Smurf2, Nudt18, rCG_33321,
Fastkd3, Cdk10, Hibch, Tmem144, Focad, Nus1, Hnf4g, Erf, Grwd1, Mief1, Sfxn5, Retreg3, Wdfy2, Prpf18, Socs4, Mef2d, Tspan7, Gatad2a, Lrrc49, Nup188, Vstm4, Atg4c, Ddx28, Ext1, Prkag2,
Vps72, Gla, Cep250, Nup107, Wipf1, Slc25a42, Rxylt1, Trim39, Tmem170a, Eea1, Tmtc4, Poglut1, Rabl3, Med19, Dennd2d, Chac2, Lyrm9, Bnc2, Ppp1r11, Chchd4, Fzr1, Bend5, Wbp1l, Tapbpl, Cnep1r1,
Frg1, Dido1, Rufy1, Dock5, Nat10, Dimt1, Eola1, Rbm4, Wdr45, Il34, Elk3, Pex11b, Tbc1d1, Smarca2, Apbb2, Trim16, Zfp511, Spart, Neurl1b, Impdh2, Wdr13, Twnk, Utp4, Zfp277, Arhgef6,
Slc25a48, Klhl14, Ace2, Mtap, Cdc73, Zfp637, Hirip3, Elmo3, Ascc2, Scap, Trip6, Uap1, Afg3l1, Ccser1, Prelp, Pla2g4a, Zfp395, Zc2hc1a, Dynlt2b, Tm2d1, Parl, Samd5, Gkap1, Aarsd1, Elp6,
Fbxl17, Camta2, C2cd2l, Med14, Egln3, Ift54, Trmt11, Cxxc1, Zdhhc24, Ikbkb, Ndufs5-ps2, Jdp2, Hnrnpa0, Sepsecs, Zfp394, Tnnc1, Midn, Cln8, Kiaa1958, Cmc1, Cenpc, Glrx2, Uba5, Senp2, Pigs,
Nck2, Arl8a, Tmem234, Strada, Abitram, Galnt2, Slain2, Il3ra, Spg7, Abca8a, Dhx32, Slc35b2, Qsox2, Pigq, Top3b, Recql5, Fundc1, Med29, Lad1, Fjx1, Paqr9, Pex3, Oser1, Uimc1, Upf2,
Fam89b, Mapk1ip1, Hdgfl3, Rrp15, Tmem161a, Fgd3, Mrpl37, Cnst, Ogfod2, Sema4b, Cdv3, Dennd4b, Bin2, Ifrd2, Ccnk, Mib2, Ift22, Trappc8, Prr14l, Prpf38a, Reep4, Dcaf5, Adamts10, Rab3a, Lhfpl2,
D3ZU53_RAT, Plekha5, Pbdc1, Btbd2, Zmiz1, Rcan2, Smpd4, Syne3, Sec23a, Klhl11, Plekha3, Zng1a, Prickle4, C2h4orf33, Rab23, Nsd3, Ndor1, Bivm, Azi2, Rnf150, Pomgnt1, Mapk8ip3, Kat7, Lyrm7, Tsx,
Gusb, Kif13b, Naxe, Nufip1, Klf12, Unc45a, Slc29a3, Cyp2j4, Rpf1, Cd34, Tigd2, Haus4, Egln2, Rasgef1b, Cog6, Oxld1, Tmem250, Bola1, Tmem63a, Tmx4, Fxn, Med11, Tom1, Fmo5, Clic2,
Ctla2a, Nsun5, Tbc1d15, Wdr36, Mrpl2, Abcg3l1, Cdr2l, Rnf19b, Ing5, Gdap2, Tmem248, LOC100911841, Nrde2, Zswim1, Cyp20a1, Tnfrsf11b, Taf8, Mus81, Ctc1, LOC102555428, Slc5a11, Zswim5, Vars2, Ube2e2, Glce,
Rbm28, Riok1, Parp14, Itsn1, Timm50, Emx2, Pdf, Nup133, Phkb, Htra1, Tmem25, Gnaq, Elmo2, Tmem167b, Ralgps1, Fam167b, Osbpl5, Stra6, Ccdc126, Slc45a3, Aplf, Acsf2, Repin1, Stk11, Psmg3,
Abraxas2, M0R9G9_RAT, Chlsn, Plod1, Slc30a6, Pdcd7, Kank3, Sectm1b, Rnf216, Rnf103, Brix1, Mrps5, Adpgk, Arrb1, Lsm3, Qsox1, Tulp4, Pibf1, Mapkapk5, Utp15, Inip, Cog2, Arhgap26, Nasp, Hddc2,
Metap1, Frem1, Spen, Arhgef11, Rad50, Usp40, Fnbp4, Eif1b, Ints14, Asmtl, Tysnd1, Dmtf1, Frmd4b, Appbp2, Lime1, Sik3, Tubgcp2, Snrpb2, Acvr1, Nipal3, Fpgt, Senp8, Samd10, Rbm34, Nrbp2,
Gpatch3, Dse, Pspc1, Ttc17, Rexo2, Hspbap1, Pals2, Xpo5, Cpped1, Dgat2, Pofut2, Pm20d2, M0R921_RAT, Akr1c19, Pak4, Fsaf1, Tnrc6c, Tti1, Nr2c2ap, Mtfp1, Pex39, Msrb3, Tjap1, Usp30, Tasor2,
Pura, Rhot2, Sec22a, Casq1, Med28, Ppp1r1b, Tc2n, Cant1, Traf2, Ubr7, Rhot1, B3galnt2, Slco4c1, Sec16a, Alg11, Hsf2, Cers6, Hspa12a, Zc3h7a, Mxd1, Shc1, Mis12, Khdc4, Rassf6, Kif21a,
Mto1, Aspscr1, Alg8, Clk3, Cuedc1, Srrt, Ifi44, Ranbp10, Siral1, Cox10, Prickle3, Tgfbi, Thap3, Sgk3, Tnfsf10, Tmem39b, Tead1, Tfb2m, Ccdc12, Utp6, Pigu, Slc16a13, Trak1, Ubap2l, Tubgcp3,
Bpgm, Pdgfc, Pde7b, Tmem184b, Nrip3, Coprs, Usp48, Rbm22, Nbeal2, Nbas, Tmem116, Tfdp2, Ddhd1, Rftn1, Cmtm8, Mknk1, Igsf5, Asah2, Ptpn9, Mob4, Nmnat1, Ik, Tspyl4, Laptm5, Wipf2,
Spg11, Taf12, Naa60, Hmgxb3, Gigyf1, Lrig1, Mapk1ip1l, Rpusd3, Senp7, Rbbp5, Bloc1s6, Armc8, Mal2, Hpgd, Exo5, Oard1, Ccl21, Baz1a, Chst9, Susd6, Tmem127, Plod2, Dars2, Smpd2, Mrps10,
Tmem63b, Nmd3, Vps51, Dph7, Tcp11l1, Erich4, Poc1b, Rap1gds1, Dhx30, Rae1, Mkrn2, Anapc11, Akap8l, Cutc, Actl6a, Chfr, Mxra7, Pdk3, Sphk2, Eeig1, Olfml3, Rit1, Ctsz, Vps13d, Clic3,
Traf3ip2, Dclk3, Hyls1, Chd9, Dnajc11, Thap2, Alg3, Pcif1, Kdm3b, Hars2, Prss30, Vps8, Paf1, Nek4, Ltbr, Fads3, Sh3glb2, Atp23, Frs3, Cnot6l, Maged2, Usp5, Slc66a3, Chst15, Etv6,
Plpp6, Tmem107, Zmat1, Tuft1, Flad1, B3gnt2, Adra1a, Syncrip, Tmem230, Topors, Usp36, Smap2, Vegfd, Ca6, Rev3l, Fbf1, Rlig1, Ppp4c, Otulinl, Arhgef3, Dctn3, Ccar1, Eya3, Prxl2a, Phactr1,
Exosc1, Rhod, Fbxo44, Iars1, Ice1, Mapk8, Tyk2, Plekha7, Fut8, Ift56, Timcc, Etl4, C1d, Gnptab, Map3k7cl, Zfand2b, Kat6b, Trim21, Tmem161b, Slc37a1, Jcad, Npat, Rsph9, Ccdc157, Sipa1,
Rgp1, Rcor1-2, Pgp, Cmtr1, Zhx3, Cdca4, Foxo4, Wasf2, M0R8A4_RAT, Golph3l, Usp20, Pwwp3a, Dixdc1, Nacc2, Rbms2, Ttf1, Icmt, Ints2, Anp32e, Mpv17l2, Med23, Eml2, Snx16, Plpp5, Crebbp,
Pear1, Cybb, Msantd4, Mrpl10, Mb21d2, Rpp25, C2h5orf22, Lrrfip1, Kdm2a, Parp3, Adgra3, Grpel2, Uba6, Cdc14b, Yy1, Otub1, Trim2, Cish, Abtb1, Coq6, Magi3, Tor2a, Plekhm1, Pradc1, Lnx1,
Rwdd4, Ajuba, Ralgapa2, Eps15, Slc2a9, Mrps34, Rrm2b, Sumf1, Vstm5, Ttll10, Elf1, Pdk4, Ppargc1b, Sh3pxd2a, Tgs1, Ptprg, Urm1, Borcs6, Usp33, Clcn4, Ift74, Mylip, Emg1, Veph1, Fbxl19,
Clec4a3, Slc25a37, Dap3, Ttc14, Spata13, Zfx, Ncoa2, Rbm42, Katnbl1, Thoc2, Nup37, Ift43, Ppp2r5d, Steap1, Gtpbp2, Zbtb18, U2af1, Smim26, Snx8, Shisa5, Fibp, Jmjd6, Sh3d19, Snx14, Slc34a2,
Fbxo42, Mfap3, Ptpdc1, Kcnt1, Slc5a9, Rtn4ip1, Tpk1, Xrn1, Usp16, Traf6, Cdh11, Ldb2, Srsf9, Bltp3a, Yars2, Hrg, Prpf38b, Ddx49, Tfg, Cnnm2, Slc35a4, Dnajc1, Tprn, Llgl2, Mrpl4,
Prodh1, Rnf166, Rnf10, Kdm4c, Nfkbie, Rbpms2, Actr6, Atmin-ps2, Timm10, Kmt5a, Kat8, Anapc1, Slc20a1, Insig2, Zfp672, Slc40a1, Gatad2b, Gtf3c5, Bod1l1, Samtor, Apcdd1l, Pnpla6, Nelfcd, Pitpnc1, Clec4a1,
Pgrmc2, Eri3, Ccnyl1, Ska2, Gpx8, Pygo2, Ythdf1, Txndc11, Zfp330, Fmnl1, Fgfr3, Cwh43, Aqp11, Rdh13, Nhlrc2, Riok3, Pwp1, Elac2, Il17rd, Tex36, Gpbp1l1, Tmem177, Card10, Dhrs1, Thumpd1,
Smad7, Elf3, Trim13, Sema3b, Gpatch2, Ifi27l2a, Htatip2, Ano10, Mafb, Ubp1, Cd2bp2, Sgpp2, Map3k4, Nsa2, Zfp217, Rasa3, Gripap1, Parm1, Mtmr11, Cln6, Lrrc28, Cavin2, Aatf, Flcn, Slc35b4,
Btbd6, Rrp8, Stau2, Smtn, Arfip1, Dph2, Fbxw7, Tbrg1, Epn3, Bms1, Timmdc1, Mettl26, Tbc1d20, Man1a2, Ypel3

Genes annotated directly: confidence 0, BodyMap | confidence 1, MIT (724):
5330417C22Rik, 9530082P21Rikl, A0A0G2JZE1_RAT, Aaas, Aacs, Abca4, Abi3, Accs, Ace, Acrbp, Actmap, Actr5, Adgra2, Adm, Adora2a, Aig1, Aldh1b1, Alox5ap, Angel1, Ank2, Ankrd54, Anxa13, Ap1g2, Ap1s2, Apcdd1,
Apex2, Aph1b, Aplnr, Apoc2, Arhgap44, Arhgap45, Arhgap9, Armc6, Armc7, Arv1, Asgr2, Atat1, Atf7, Atp13a2, Atp7b, Atxn7l1, B3galt4, B3gat1, B3gnt7, B4galt5, Bace2, Bcat1, Bcl2l12, Bcl2l14, Bcl3,
Bcl9, Bcorl1, Bex2, Bhlhe41, Bicra, Birc5, Bmerb1, Borcs5, Brpf3, Bst1, Btrc, C10h16orf90, C13h1orf21, C1h19orf47, C1qtnf1, C1qtnf4, C1qtnf7, C20h6orf136, C2cd3, C2h3orf80, C4a, C5ar1, C5h8orf88, C7h8orf76, C8h3orf62,
C9h6orf132, Ca11, Cand2, Capn15, Castor2, Cblc, Ccdc137, Ccdc149, Ccdc159, Ccdc163, Ccdc28b, Ccdc3, Ccdc34, Ccdc59, Ccdc92, Cchcr1, Ccl24, Ccl5, Cd160, Cd164l2, Cd36, Cd37, Cd68, Cdc20, Cdca8,
Cdh13, Cdh3, Cdk1, Cenpl, Cep164, Cep57l1, Cerk, Cfap300, Chaf1a, Chst11, Chst12, Ciart, Cks2, Cldn23, Cldn6, Clec10a, Clec11a, Clec3b, Cmtm7, Cnksr1, Cnnm1, Coro2b, Coro6, Coro7, Cpne2,
Cracdl, Creb3l1, Crtc1, Cry1, Cryga, Csf2ra, Csrnp1, Ctif, Ctu1, Cul7, Cx3cr1, Cyb5d2, Cyp2j10, Cyp2s1, Cyp4v3, D3ZG03_RAT, D3ZQW0_RAT, Dapl1, Dclre1b, Dcp1b, Dctd, Ddx59, Defb28, Defb29, Dennd6b,
Depdc5, Depp1, Det1, Dffb, Dhrs13, Dhx34, Dhx37, Disp1, Dnaaf10, Dnai7, Dnajc27, Dnm3, Dnph1, Dock6, Dot1l, Dph1, Drc3, Drc4, Dsg2, Dtx2, Dtx4, Dusp18, Dusp23, Dvl3, E2f3,
Edn3, Eef1akmt4, Eef2kmt, Efna4, Efna5, Efr3b, Eid2, Eif5b-2, Elfn1, Emid1, Emp2, Endov, Enkd1, Entrep3, Epha1, Ephb2, Eps8l1, Ercc4, Erg, Esrp1, Etnk2, Evpl, Exosc6, F1M405_RAT, F2rl1,
Fa2h, Fam110a, Fam114a1, Fam131c, Fam151b, Fam171a2, Fam219a, Fam222b, Fam229b, Fam241a, Fancd2os, Fbl, Fblim1, Fbrs, Fbrsl1, Fbxl12, Fbxl15, Fbxl21, Fbxo36, Fchsd1, Fermt3, Fgf13, Fgfrl1, Fhl3, Fkbp7,
Flt4, Foxk1, Foxp4, Frmd4a, Fzd2, Gab2, Gadd45b, Gal, Gale, Galns, Gata2, Gata3, Ghrhr, Gimap5, Gja4, Glis1, Glyatl1, Gmip, Gpha2, Gpnmb, Gpr137, Gprc5b, Gpsm1, Gpsm3, Gpx7,
Grik5, Gtf2h4, Gypc, H1f10, Hao1, Harbi1, Hcn2, Hdac10, Hebp1, Hgfac, Hid1, Hmox1, Hnrnpc, Hoxb5, Hoxb8, Hoxb9, Hoxc10, Hoxc8, Hoxc9, Hpdl, Hps6, Hs3st6, Hspb8, Htra3, Ier5l,
Ighm, Igsf3, Igsf8, Igsf9, Ihh, Ikzf5, Il2rg, Impdh1, Inafm1, Inava, Inha, Insyn1, Iqcc, Iqch, Irak4, Irf5, Irx2, Irx5, Isg20l2, Itgal, Itgb4, Itpkc, Jazf1, Jchain, Kat2a,
Kcnip4, Kctd21, Kdm6b, Kics2, Kifc1, Klf13, Klf16, Klf2, Klhdc4, Kmt5c, Lcmt2, Lfng, Lgals2, Lhfpl6, Lhx1, Lipg, Lmnb2, Lmx1b, Lnx2, LOC100364509, LOC100909797, LOC691918-2, Loxl4, Lpar2, Lpcat4,
Lpin1, Lrp12, Lrrc24, Lrrc32, Lrrc46, Lrrc61, Lsm2, Ltbp3, Ly86, Lynx1, Lypd6b, M0R5J4_RAT, M0R5T8_RAT, M0RDZ7_RAT, Mad2l1bp, Maff, Magohb, Maml1, Mansc1, Map10, Map1s, Map3k10, Map3k14, Map3k9, Map7d1,
Mapre3, Mark1, Mark4, Matn2, Mbd6, Mblac1, Mbp, Mcm4, Mcm5, Mcoln2, Mdc1, Mdfi, Med12l, Melk, Mettl22, Mex3d, Mfng, Mfsd4b2, Mgme1, Mideas, Mier2, Misp, Mks1, Mlc1, Mlxip,
Mmaa, Mmab, Mmp23, Mnt, Morn1, Morn4, Mospd1, Mpped2, Mreg, Mrm2, Mrtfa, Mtcp1, Mtss2, Mvb12b, Mybpc2, Myh14, Myl3, Nab2, Nckipsd, Nefm, Nek2, Nes, Nfatc1, Nfkbil1, Nhej1,
Nipsnap3b, Nle1, Noc4l, Noct, Nop14, Nop2, Notch3, Notch4, Nr2c1, Nrgn, Nrtn, Nt5m, Ntng2, Nudt1, Nudt16l1, Nup210, Nup42, Obsl1, Ogdhl, Orai2, Osbpl7, Osr2, Otud1, Ovol1, Oxsm,
P2ry2, Pak6, Paqr6, Pars2, Pcbp3, Pcdhgc3, Pcgf2, Pcolce2, Pde4c-2, Pdlim4, Pdlim7, Pdxp, Peli3, Pf4, Pfas, Pgap4, Phf13, Phf19, Phlda1, Phlda2, Phlda3, Pid1, Pigv, Pim1, Pim2,
Pir, Pitpnm2, Pkn3, Plagl2, Plcl2, Plek, Plekhg2, Plekhg5, Plk3, Pmfbp1, Pnma8b, Poc5, Pola2, Pold2, Polm, Polr1e, Polr1g, Polr3gl, Pom121, Pomc, Pomgnt2, Porcn, Pou6f1, Ppfia4, Ppp1r18,
Pprc1, Prag1, Prc1, Prdm16, Prkd2, Prmt2ip, Prob1, Proca1, Proser1, Proser2, Proser3, Prr35, Prrx1, Prss53, Psmb8, Ptafr, Ptprr, Ptpru, Ptrhd1, Rab15, Rab3d, Rai2, Ramp2, Rap2b, Rarg,
Rasd2, Rasip1, Rbm19, Rbm38, Rbm8a, Rbmx2, Reep6, Relb, Retn, Rexo1, Rexo5, Rfx1, Rhbdf2, Rhof, Rimklb, Rin3, Riox1, Rita1, Rmp64, Rn50_5_0825.2, Rnd2, Rnf186, Rnf208, Rnf43, Ropn1l,
Rorc, Rpp38, Rps4x-ps13, Rps6ka2, Rpusd1, Rrad, Rrp12, Rrp1b, Rrp7a, RT1-CE15, RT1-CE3, Rtl6, Rtn4rl1, Saal1, Sac3d1, Samd11, Sap130, Sap25, Sars2, Saxo6, Scarf2, Scx, Sdsl, Sel1l3, Selplg,
Sema3f, Sema7a, Septin1, Serinc2, Setd1b, Sf3a2, Sfta2, Sgsh, Sh3bp1, Sh3bp2, Shisa3, Shisa4, Shkbp1, Shld1, Shroom3, Sipa1l3, Siva1, Skap1, Skint10, Slc11a1, Slc12a9, Slc25a24, Slc25a29, Slc39a6, Slc4a11,
Slc68a1, Slc6a12, Slc9a9, Slco3a1, Slpi, Smg8, Snhg11, Snrpf, Sorcs2, Sox12, Sox17, Sox18, Sox9, Sp2, Spata2L, Spata33, Spats2l, Sphk1, Spi1, Spindoc, Spmip4, Spsb1, Srgap3, Srpx2, Srrd,
Stap2, Steap3, Stk11ip, Stk32b, Stoml1, Stxbp1, Styxl1, Sult1c2, Sult4a1, Suv39h1, Syngap1, Synm, Sypl2, Tacc3, Tacstd2, Taok3, Tatdn3, Tbc1d2, Tbc1d25, Tbc1d7, Tbx10, Tbx3, Tcof1, Tedc1, Tepsin,
Terf2, Tesk2, Tgfb1, Tgfb1i1, Thg1l, Timp4, Tipinl1, Tjp3, Tmcc2, Tmem102, Tmem120b, Tmem150c, Tmem169, Tmem184a, Tmem201, Tmem231, Tmem236, Tmem237, Tmem52, Tmem88, Tmod1, Tmod4, Tnfaip8l1, Tnfaip8l2, Tnfrsf9,
Tor3a, Tor4a, Tox, Tp53i11, Tpbg, Tpst1, Trappc14, Trim14, Trpt1, Trub1, Tshz2, Tsr3, Ttc9, Ttll1, Ttll3, Twf2, Uba7, Ubash3b, Ube2d1, Ube2l6, Ube2o, Ube3d, Unc5b, Upk1a, Upk1b,
Upk3a, Upk3bl1, Upp1, Usb1, Usp2, Usp42, Wdr53, Wfdc10a, Wfdc3, Whrn, Wnk4, Wnt7b, Wnt9b, Zbtb2, Zbtb42, Zbtb45, Zbtb47, Zbtb48, Zc3h10, Zdhhc8, Zfp143, Zfp287, Zfp319, Zfp347, Zfp358,
Zfp362, Zfp428, Zfp467, Zfp526, Zfp593, Zfp628, Zfp64, Zfp641, Zfp703, Zfp84, Zfp93, Zfpm1, Zfta, Zmynd12, Zmynd15, Zmynd19, Znf865, Znhit1, Znhit6, Zrsr2, Zscan22, Zscan25, Zswim3, Zswim7

Genes annotated directly: confidence 2, Array; BodyMap; 1 more (240):
Abhd14b, Acadl, Aco1, Add1, Ahcy, Akr1b1, Alad, Anapc5, Anpep, Anxa5, Ap2m1, Ap2s1, Apcs, Aplp2, Aqp3, Aqp7, Arf4, Asl, Atp2a2, Atp5if1, Atp6v1d, Atp6v1f, Bckdha, Bckdhb, C1qbp,
C5h1orf210, Calml4, Ccnd1, Cct3, Cd59b, Cd81, Cd82, Cdc42, Cdo1, Chmp2a, Churc1, Ckb, Clcnkb, Clta, Cnn3, Cnpy2, Copz1, Cox7a2l, Cpq, Csad, Csrp1, Csrp2, Cstb, Ctbp1, Cth,
Ctsc, Cyb5r3, Cyba, Cyc1, Cyp4f1, Dad1, Dbi, Ddah1, Ddost, Ddx39b, Ddx3x, Decr1, Degs2, Dlst, Dnaja1, Dnpep, Dynlrb1, Ech1, Eci1, Edf1, Eef1g, Eif4h, Elob, Ephx1, Fabp3,
Fcgrt, Fis1, Fuca1, Furin, Ggh, Ghr, Gnai2, Got2, Grina, Grn, Grpel1, Gss, Haao, Hadha, Hagh, Hdlbp, Hnmt, Hnrnpf, Hnrnpk, Hnrnpu, Hpn, Hsd11b1, Hsd11b2, Hsd17b10, Hspa9,
Il33, Itgb1, Ivd, Kcnj15, Kmo, Ldha, Lypla1, Mal, Map1lc3a, Map1lc3b, Map2k2, Me1, Mgp, Mgst1, Micos13, Mmadhc, Mt2, Mthfd1, Myl12b, Naca, Naglt1, Napa, Ndufa5, Ndufa8, Ndufb10,
Ndufb3, Ndufb5, Ndufb6, Ndufc2, Ndufs7, Ndufs8, Nedd8, Ninj1, Nme4, Nnt, Npm1, Nsfl1c, Nucb1, Nucleolin, Nudt4, Oplah, Pam, Pc, Pcbd1, Pdha1, Pdhb, Pdia3, Pdia6, Pdk2, Phb2,
Phgdh, Pkm, Pllp, Pmpcb, Por, Ppa2, Ppdpf, Ppib, Ppp1ca, Ppp1cc, Ppp1r1a, Ppp2r1a, Prdx2, Prdx3, Prdx6, Prss8, Psma1, Psma2, Psma6, Psmb1, Psmc1, Psmc2, Psmc4, Pth1r, Ptp4a2,
Rabac1, Rac1, Rbp4, Rgn, Rpl13, Rpl15, Rpl22, Rpn1, Rpn2, Rps25, Rps27l, Rps7, RT1-Ba, RT1-Da, S100a10, Scly, Scp2, Sdcbp, Sec62, Sem1, Serbp1, Sfxn1, Slc1a1, Slc22a18, Slc22a2,
Slc25a10, Slc25a11, Slc25a30, Slc37a4, Slc3a2, Slc5a2, Slco1a1, Slco1a8, Snrnp70, Sod3, Srsf2, St6gal1, Stmp1, Taf10, Taldo1, Tcn2, Tecr, Tkt, Tmed10, Tmed2, Tmsb10, Tmt1b, Tnfrsf21, Tomm20, Tomm6,
Tpm1, Tpm3, Tsc22d1, Ttc36, Tufm, Txn2, Txnip, Ubxn1, Upb1, Use1, Vcp, Vps29, Xpnpep1, Ywhab, Ywhae

Genes annotated directly: confidence 2, BodyMap | confidence 1, MIT (989):
A1cf, Aars1, Aasdhppt, Abca2, Abca3, Abce1, Abcf3, Abcg2, Abhd14a, Abhd17a, Abhd4, Acad10, Acad11, Acad8, Acadsb, Acbd4, Acbd5, Acp1, Acsf3, Acss3, Actr10, Actr1a, Adam9, Adgrf5, Adhfe1,
Adnp, Adss2, Adtrp, Aff4, Aga, Agpat3, Ahcyl2, Ahsa1, Akirin2, Akr1e2, Albfm1, Aldh16a1, Amotl2, Amt, Angptl2, Ankrd13a, Ankrd13c, Ankrd46, Anks4b, Ano6, Anxa7, Ap3d1, Ap3s2, Api5, Apoo,
Araf, Arfgef1, Arfgef2, Arfgef3, Arhgap17, Arhgap18, Arhgap29, Arhgap35, Arhgap5, Arhgdib, Arhgef12, Arhgef28, Arl15, Arl6ip5, Arln, Armc1, Arpc1a, Arpc5, Arpp19, Arrdc3, As3mt, Asb13, Ash1l, Atad1, Atf6,
Atg12, Atp6v1h, Atrnl1, Atxn10, Bag1, Bcat2, Bicc1, Birc6, Bltp1, Bltp2, Bmi1, Bmpr2, Bnip3, Bola2, Borcs8, Bri3bp, Bsdc1, Bsnd, Btbd1, Bzw1, C12h12orf43, C14h7orf57, C17h6orf62-ps1, C1galt1, C1galt1c1,
C1qtnf3, C20h6orf89, C5, C7h8orf82, Ca14, Ca3, Cab39, Cacybp, Cald1, Calm2, Capn1, Cavin1, Cbx1, Cbx3, Cbx5, Ccdc47, Ccdc50, Ccdc6, Ccny, Ccs, Ccser2, Cct2, Cct4, Cct7, Cct8,
Ccz1, Cd2ap, Cdc50a, Cdh1, Cdhr2, Cdk2ap1, Cdk2ap2, Cdk7, Cds2, Cers2, Ces2g, Cfap36, Cfh, Cflar, Chchd1, Chd1l, Chd4, Chmp5, Chuk, Ciao2a, Cirbp, Clcn5, Cldn8, Clk1, Clk4,
Clmn, Clpx, Clstn1, Clybl, Cmas, Cmtm4, Cnot1, Cog4, Col18a1, Col4a1, Col4a2, Col4a3, Commd6, Commd9, Cop1, Copa, Copg2, Cops2, Cops4, Cops5, Coq10b, Coq2, Coq8a, Cox16, Cox20,
Cpeb4, Cpne3, Crbn, Crebrf, Crk, Crls1, Csnk1g3, Ctdsp2, Ctnnd1, Cul1, Cul3, Cul4a, Cxcl16, Cyb5r4, Cyfip1, Cystm1, D4A4W9_RAT, Dag1, Dbt, Dcaf11, Dcaf8, Ddi2, Ddx1, Def8, Dek,
Dele1, Dennd4c, Depdc7, Deptor, Dera, Derl1, Dhrs3, Dhtkd1, Dhx15, Dhx40, Dld, Dmtn, Dmxl1, Dmxl2, Dnajb11, Dnajc10, Dnajc13, Dnajc3, Dnajc7, Dnajc8, Dpp8, Dpy30, Dram2, Drg1, Dst,
Dusp3, Dynlt3, Eapp, Ecpas, Ecsit, Eef1d, Efhd1, Efr3a, Egln1, Ei24, Eif1ax, Eif2ak1, Eif2s2, Eif3a, Eif3el1, Eif3i, Eif3j, Eif4a3, Elavl1, Elovl7, Elp2, Emc2, Emc3, Emc7, Emcn,
Eng, Enpp5, Entpd4, Epas1, Epb41l5, Eprs1, Erbin, Ergic2, Erh, Erlec1, Erlin2, Ermp1, Etf1, Etfrf1, Etnk1, Etnppl, Evc, Exoc5, F11r, F1LWK7_RAT, F1LYJ1_RAT, F1M5V3_RAT, F3, Fads1, Fads2,
Faf1, Fahd2a, Fam120a, Fam149a, Fam171a1, Fam8a1, Fam91a1, Fat1, Fbh1, Fbxl5, Fbxo3, Fbxo9, Fcf1, Fcho2, Fermt2, Fkbp9, Flnb, Fmo2, Fnbp1l, Fndc3a, Fnip2, Fubp1, Fxyd6, Fyttd1, Galnt1,
Gars1, Gatad1, Gatb, Gbe1, Gfus, Ggact, Ggnbp2, Ggta1, Gipc2, Glb1l, Glb1l2, Gldc, Glrx3, Glrx5, Glyr1, Gmfb, Gmps, Gnai3, Gng5, Gnl3l, Gnpda1, Gnpnat1, Golga7, Golm1, Golph3,
Gp2, Gpbp1, Gpr137b, Grsf1, Gsn, Gtf2i, Gtpbp4, Gucd1, H6pd, Hbs1l, Hectd1, Hipk1, Hipk2, Hist2h4a, Hm13, Hnrnpdl, Hnrnph1, Hnrnph2, Hnrnpul1, Hoxd8, Hsdl2, Hycc2, Iars2, Icoslg, Id4,
Idh3a, Ifi27, Ift20, Igsf11, Ilf2, Ilk, Impact, Inmt, Ip6k1, Ipmk, Ipo5, Ipp, Iqgap1, Isca2, Isoc2a, Ist1, Itfg1, Itga6, Itgav, Itgb6, Itgb8, Itpa, Itsn2, Iyd, Jade1,
Jmjd1c, Kank1, Kansl1l, Kcmf1, Kdelr2, Kiaa0319l, Kidins220, Kif5b, Klc4, Klhdc10, Klhdc2, Klhdc7a, Klhl24, Klhl9, Kpna4, Kpna6, Krcc1, Ktn1, Lactb, Lamb1, Lamtor1, Larp1, Larp4b, Letm1, Lgals8,
Lgr4, Lhpp, Lias, Lifr, Lin7c, Lmbrd1, Lmtk2, LOC680227, Lpcat3, Lpgat1, Lpp, Lrba, Lrp6, Lrpprc, Lrrc19, Lrrc58, Lrrc8d, Ltap1, Luc7l2, Luc7l3, Lztfl1, Lzts3, M0R6W5_RAT, M0RDR0_RAT, Macf1,
Maf1, Maged1, Manf, Map4k3, Map7, Marchf5, Marchf6, Marchf7, Mars1, Mat2b, Mbd2, Mbnl1, Mbnl2, Mbtps1, Mcee, Mcfd2, Mcoln1, Mcrip2, Mdm4, Mecom, Med13, Mesd, Mettl9, Mfap3l, Mfn1,
Mfsd1, Mgrn1, Mia2, Mib1, Micu2, Mink1, Mlx, Mlycd, Mmut, Mpnd, Mrpl12, Mrpl16, Mrpl18, Mrpl22, Mrpl27, Mrpl28, Mrpl32, Mrpl33, Mrpl41, Mrpl52, Mrps16, Mrps18a, Mrps18b, Mrps18c, Mrps23,
Mrps33, Mrps7, Mrps9, Msi2, Mtfr1l, Mtmr2, Mtmr3, Mtmr6, Mtrex, Mtss1, Mturn, Mtus1, Mtx2, Mvb12a, Mycbp, Mylk, Myo10, Myo18a, Myo1c, Myo6, Myo9a, N4bp2l2, Nabp1, Nadk, Nampt,
Nars1, Nbn, Nbr1, Ncbp1, Ncoa7, Ncstn, Ndel1, Ndfip2, Ndst1, Ndufaf8, Nectin3, Nedd9, Net1, Nfat5, Nfe2l1, Ngly1, Nid1, Nifk, Nisch, Nomo1, Nono, Nop53, Nphs2, Nqo2, Nr3c1,
Nrep, Nrip1, Nsd1, Nsmce4a, Nt5c2, Nt5e, Nuak2, Nub1, Nubp2, Nucks1, Nudt12, Nudt2, Nufip2, Oaf, Ociad2, Odr4, Oga, Ogt, Os9, Osbp, Osbpl8, Osbpl9, Ostc, Ostf1, Oxa1l,
Pa2g4, Pafah2, Paics, Paip2, Pals1, Pamr1, Pank1, Pank3, Paqr5, Pard6b, Parg, Parva, Pax8, Pbxip1, Pcnp, Pcyox1, Pdcd6, Pdcd6ip, Pdpr, Pds5a, Pdxk, Pef1, Perp, Pfdn1, Pgap6,
Pgm1, Phf5a, Phldb2, Phpt1, Pigk, Pign, Pigp, Pik3c2a, Pikfyve, Pja1, Plac8, Plbd2, Plekhf2, Pls1, Pls3, Plxdc2, Plxnb2, Pmm2, Pnisr, Pnpla8, Podxl, Pold4, Polr2b, Polr2c, Polr2j,
Polr2k, Ppa1, Ppargc1a, Ppfibp1, Ppm1k, Ppp1r2, Ppp2r1b, Ppp4r3b, Ppp6r3, Prelid3b, Prepl, Prkar2a, Prom1, Prpf40a, Prpf4b, Prpf8, Prr15, Prrg4, Prss23, Prxl2b, Psen1, Psmc6, Psmd12, Psmd6, Psmd7,
Psmd8, Psme3ip1, Psph, Ptcd3, Ptges3, Ptgr2, Ptpa, Ptpn13, Ptprd, Ptprk, Puf60, Pum2, Pxmp4, Qng1, Qrich1, Rab18, Rab1b, Rab34, Rab3gap1, Rab5if, Rac3, Rad21, Rad23b, Ralgapb, Ranbp1,
Ranbp2, Rars1, Rassf8, Rbbp4, Rbis, Rbm3, Rbm47, Rbm5, Rcan1, rCG_61997, rCG_63270, Rdx, Reep3, Reep5, Rer1, Rexo4, Rgs5, Rhcg, Rhobtb1, Rin2, Rmdn1, Rmnd1, Rmnd5a, Rn50_14_0846.1, Rnf13,
Rnf14, Rnf149, Rnf167, Rnf183, Rnf187, Rnf19a, Rnf7, Rnps1, Romo1, Rpl22l1, Rpl36a, Rpl39, Rpl7l1, Rpl8-ps7, Rplp2l2, Rps18l1, Rps21-2, Rps6ka3, Rsrc2, RT1-Bb, RT1-CE16, RT1-Db1, Rtn3, Rufy3, S100a16,
Sack1g, Sacm1l, Sap30l, Sar1b, Saraf, Sarnp, Sars1, Sbds, Sbno1, Scaf11, Scoc, Sdf2, Sdhaf4, Sec11c, Sec13, Sec22b, Sec23b, Sec24c, Sec61a1, Sel1l, Selenok, Selenos, Selenot, Senp6, Septin2,
Septin7, Serinc1, Serpinb1a, Serpinb6a, Sesn3, Sestd1, Setd2, Setd3, Setx, Sf3b1, Sf3b2, Sf3b5, Sf3b6, Sfr1, Sft2d2, Sgms1, Sgms2, Sgpp1, Sh3bgrl2, Sh3glb1, Sh3tc2, Shmt1, Shroom4, Sidt2, Sigirr,
Skap2, Skil, Slc16a14, Slc16a9, Slc22a22, Slc22a23, Slc25a13, Slc25a15, Slc25a36, Slc30a1, Slc30a9, Slc33a1, Slc34a3, Slc38a2, Slc43a2, Slc4a9, Slc5a12, Slc5a8, Slc60a2a, Slc6a19, Smim1, Smim10l1, Smim14, Smim15, Smim7,
Smpd1, Smu1, Snapin, Snrnp200, Snrpe, Snx13, Snx17, Snx2, Snx29, Snx5, Snx6, Snx7, Snx9, Son, Spag9, Spcs1, Spcs3, Spg21, Spopl, Sppl2a, Sptlc2, Sra1, Srp54a, Srpra, Srsf1,
Srsf3, Srsf6, Srsf7, Ss18l2, Ssr1, Ssr2, Ssu72, St3gal6, Stag2, Stard7, Stat3, Steap2, Stoml2, Stradb, Strbp, Stt3b, Stxbp4, Sumo4, Supt16h, Susd2, Susd3, Syap1, Synj2bp, Szrd1, Taok1,
Tapbp, Tasor, Tax1bp1, Tbc1d10a, Tbc1d13, Tbc1d22al, Tbl1xr1, Tcaim, Tcea1, Tcea3, Tceal8, Tceal9, Tcf25, Tcp1, Tex2, Tfcp2l1, Thbs1, Thrap3, Timm21, Timm44, Tm2d2, Tm9sf2, Tm9sf3, Tm9sf4, Tma7,
Tmbim4, Tmco1, Tmed4, Tmed7, Tmed9, Tmem106a, Tmem106b, Tmem123, Tmem131, Tmem134, Tmem139, Tmem140, Tmem176a, Tmem176b, Tmem185b, Tmem207, Tmem208, Tmem223, Tmem242, Tmem243, Tmem245, Tmem252, Tmem33, Tmem37, Tmem41b,
Tmem50a, Tmem50b, Tmem72, Tmem86a, Tmem98, Tmod3, Tmprss2, Tmx2, Tnfaip8, Tnpo1, Topaz1, Tor1aip2, Tp53i3, Tpr, Trabd2b, Trak2, Tram1, Trappc13, Trappc6a, Trim28, Trim35, Trip12, Trir, Trpc4ap, Trps1,
Tsg101, Tsnax, Tspan31, Tspan33, Txndc12, Txndc15, Txndc9, U2af2, U2surp, Uap1l1, Uba1, Uba3, Ube2d2, Ube2f, Ube2l3, Ube2m, Ube2v1, Ube3a, Ube4a, Ubl3, Ublcp1, Ubr2, Ubr3, Ubr4, Ubxn4,
Ufm1, Ugp2, Uhmk1, Uqcc3, Uqcr10, Uqcrb, Usp14, Usp15, Usp24, Usp47, Usp7, Usp8, Usp9x, Utp18, Utrn, Uxt, Vamp7, Vapb, Vill, Vnn1, Vps13a, Vps13c, Vps28, Vps35, Vps41,
Vps4b, Vps52, Vti1a, Wac, Washc2c, Washc4, Washc5, Wdr26, Wdr45b, Wdr83os, Wls, Wnk1, Wsb1, Wwc2, Xbp1, Xiap, Xpo1, Xpot, Xpr1, Yap1, Yipf4, Yipf6, Ypel5, Zbtb8os, Zc3h15,
Zfand5, Zfp207, Zfp445, Zfp638, Zfp91, Zfr, Zfyve21, Zkscan1, Zmpste24, Zmym2, Zmym5, Zmynd11, Znrf2, Zyg11b

Genes annotated directly: confidence 2, Array; BodyMap | confidence 1, MIT (152):
Pzp2, Anxa2, Sgk1, H2az1, Slc13a1, Naa20, L3hypdh, Hyou1, Elovl5, Cd48, Pdp2, Amd1, Mapk14, Insig1, Rbbp7, Serpinh1, Plpp1, Ppp2cb, Ddrgk1, Sub1, Aldh1l1, Col3a1, Maf, Cr1l, Psmb6,
S100a1, Maea, Vamp3, Klf9, Glod4, Agtr1a, Ssb, Fabp4, Ppp2r5a, Psmb2, Tprg1l, Abat, Pigr, Arpc1b, Resp18, Slc16a1, Clpb, Gamt, Ckmt1, Hsd17b12, Pmpca, Bex3, Itpr1, Mrpl13, Pcna,
Timm17a, Btg1, Auh, Lrrc59, Igf2r, Thrsp, Eif3m, Txnl1, Rab3ip, Psmd4, Gjb2, Ces1d, Slc26a1, Lpl, Cd9, Serinc3, Ppp1cb, Cpt1a, Celf1, Fkbp1a, Acly, Abcd3, Rheb, C1r, Arl1,
Bpnt1, Polr1d, Dars1, Fnta, Aprt, Psma5, Rab10, Rnf130, Erp29, Hnrnpa1, Sec61b, Fbln5, Cmtm6, Ncoa4, Ptn, Acsl1, Ndufs4, Acsl4, Rab11a, Mep1b, Bhmt, Aifm1, Aftph, Ssr3, Pdgfra,
G0s2, Psma3, Col4a5, Dnaja2, Raf1, Hmgcl, Lipa, Fbxo22, Mrpl3, Washc3, Ube2i, Ufsp2, Atp1b3, Vim, Gnb1, Adipor2, Tagln, Mprip, Gadd45a, Tex261, Fdx1, Rap1b, Twf1, Xdh, Rtcb,
Ppp2r3a, Txnrd1, Slc17a1, Rabggtb, Ugdh, C17h5orf24, Fdft1, Tpd52, Prpsap1, Gabarapl2, Etfdh, Pafah1b1, Man2b1, Bnip3l, Plekha1, Fzd1, Dync1li2, Anxa1, Pxmp2, Fkbp4, Tra2b, Atp6v1a, Cyp4a1, Eif3b, Dpys,
Brcc3, Psmd1

Genes annotated directly: confidence 1, Array; MIT | confidence 2, BodyMap (243):
Dync1h1, Nmt1, Plcb1, Arfgap2, Zranb2, Csnk2a1, Slfn5, Dnajb9, Gak, Mvp, Dnajc5, Acads, Patj, Skic8, Folh1, Pcmtd2, Plin2, Arsb, Glyatl2, Tln1, Acp5, Slc15a2, Pnrc2, Stx12, Acsm3,
Ide, Pip4k2c, Ptprf, Nr1h3, Tf, Pld1, Slc4a1, Slc22a25, Ctbs, Kynu, Calu, Sin3b, Uso1, Iqgap2, Nr1h2, Crot, Cela1, Capn2, Scamp2, Fstl1, Slc16a7, Fn3k, Slc35b1, Ryk, Sort1,
Pcyt2, Ubr5, Slc11a2, Ccng1, Mrpl11, Wsb2, Arf6, Vmp1, Chmp1a, Irf3, Nrdc, Aph1a, Nr1d2, Slc6a6, Dync1i2, Cdk4, Fasn, Atp2b1, Ephx2, Phb1, Lgals1, Atp6v1c1, Ubqln1, Ormdl3, Akap11,
Cast, Clns1a, LOC102546572, Matr3, Ptbp3, P4ha1, Papola, Suox, Nr1h4, Rfk, Ormdl2, Kiaa0930, Nfkbia, Rnh1, Polr2g, Atp6v1g3, Cdc123, Akt1, Eif3d, Glg1, Nap1l4, Stip1, Mrpl58, Pkp4, Btd,
Ginm1, Pja2, Gfm1, Clu, Prkaca, Stk24, Pcmtd1, C1s, Mims1, Dpyd, Snd1, Slc13a2, Scfd1, Golgb1, Morf4l2, Ppm1a, Tspan3, Atrn, Aspg, Prkaa2, Sec11a, Slc25a20, Ss18, Acsl5, Mark3,
Sgk2, Lmna, Tspan8, Fkbp3, Nr3c1-2, Fbxw5, Papss1, Ca4, Kars1, Fhl2, Rab5b, Ap1b1, Apex1, Slc8a1, Gaa, Psmc5, Zfand6, Eif5, Hook1, Mxi1, Stat1, Cept1, Ralgapa1, Zdhhc5, Bcl2l1,
Hmgcs2, Dlat, Rab14, Trap1, Pdcd10, Cops7a, Rab6a, Cdc5l, Serp1, Xrn2, Mrpl23, Hdac2, Smc1a, Dmgdh, Tcta, Sdhaf2, Acsl3, Nfe2l2, Hmox2, Nrp1, Rchy1, Nckap1, Ppt1, Nr2f6, Nox4,
Snap23, Hbp1, Anxa6, Dgkg, Cp, Aktip, Plpp3, Hspa4, Cyfip2, Arpc5l, Exoc6, Afm, Tns3, Tvp23b, Ednrb, Man2c1, Plat, Trappc1, Impa1, Slc44a4, Dyrk1a, G3bp2, Guk1, Dut, Clcn3,
Aebp1, Ppp6c, Dnm1l, Mtdh, Slc2a2, Esrra, Stk25, Eid1, Eif2s1, Slc9a3, Ddc, Gstk1, Tmem205, Psmd13, Add3, Psme2, Fggy, Vegfa, Supt5h, Nxf1, Cnot2, Bud31, Sri, Myl9, Nme1,
Marchf8, Ube2g1, Cand1, Ptk2, Pygl, Ehhadh, Dock8, Pcmt1, Myo5b, Creg1, Ipo7, Ptgds, Pten, Nap1l1, Pdia4, Mrps31, Id3, Wdfy1

Genes annotated directly: confidence 3, BodyMap; MIT (7):
mt-Nd3, Ftl1, Slc7a13, Atp5me, Cyp4a2, Rpl41, Tpt1

Genes annotated directly: confidence 2, Array; MIT | confidence 3, BodyMap (80):
- Cnbp (CCHC-type zinc finger, nucleic acid binding protein)
- Pgrmc1 (progesterone receptor membrane component 1)
- Ndufv2 (NADH:ubiquinone oxidoreductase core subunit V2)
- Ctsh (cathepsin H)
- Slc25a3 (solute carrier family 25 member 3)
- Epcam (epithelial cell adhesion molecule)
- Oat (ornithine aminotransferase)
- Sdha (succinate dehydrogenase complex flavoprotein subunit A)
- Ezr (ezrin)
- Lamp1 (lysosome associated membrane protein 1)
- Acaa2 (acetyl-CoA acyltransferase 2)
- Pfn1 (profilin 1)
- Mgll (monoglyceride lipase)
- Uqcrc2 (ubiquinol cytochrome c reductase core protein 2)
- Acat1 (acetyl-CoA acetyltransferase 1)
- Ddt (D-dopachrome tautomerase)
- Hadhb (hydroxyacyl-CoA dehydrogenase trifunctional multienzyme complex subunit beta)
- Gstp1 (glutathione S-transferase pi 1)
- Ywhaz (tyrosine 3-monooxygenase/tryptophan 5-monooxygenase activation protein, zeta)
